increased cochlear hair cell number
Mus musculus (genes given as human orthologs), Harmonizome dataset MPO Gene-Phenotype Associations

increased number of the sensory epithelial cells of the cochlea, which are normally in synaptic contact with the auditory nerve (Mammalian Phenotype Ontology, MP_0004407)

Link: http://www.informatics.jax.org/searches/Phat.cgi?id=MP:0004407
Set type: phenotype
Association: gene-phenotype associations from phenotyping studies of knockout mice
Measurement: association by various assays depending on phenotype

Genes (18):
CDKN1B, CHD7, EMX2, EYA1, FGFR1, FGFR3, GSDME, HES1, HES5, JAG1, JAG2, NOG, NOTCH1, NR2F1, PTK7, SIX1, SPRY2, VANGL2
